positive regulation of smooth muscle cell proliferation
Mus musculus, Gene Ontology annotations

Any process that activates or increases the rate or extent of smooth muscle cell proliferation.

Identifier: GO:0048661
Synonyms: positive regulation of SMC proliferation; up regulation of smooth muscle cell proliferation; up-regulation of smooth muscle cell proliferation; upregulation of smooth muscle cell proliferation
Parent terms: is a positive regulation of cell population proliferation; is a regulation of smooth muscle cell proliferation
Regulates: positively regulates smooth muscle cell proliferation
Child terms with annotated genes: positive regulation of vascular associated smooth muscle cell proliferation (47)
Aspect: biological process
Evidence codes: IDA direct assay; IEA electronic annotation; IMP mutant phenotype; ISO sequence orthology; ISS sequence or structural similarity

Genes annotated directly (21):
- Aif1 (allograft inflammatory factor 1): involved in, ISS; ISO; IEA
- Calcrl (calcitonin receptor-like): acts upstream of or within, IMP (positively regulates smooth muscle cell proliferation) PMID:16537897
- Ccl5 (C-C motif chemokine ligand 5): involved in, ISS; IEA; ISO
- Ccn4 (cellular communication network factor 4): involved in, ISS; ISO
- Ereg (epiregulin): involved in, ISO; IEA; ISS PMID:9990076
- Foxp1 (forkhead box P1): involved in, ISS; ISO
- Hbegf (heparin-binding EGF-like growth factor): involved in, IDA PMID:1840698
- Hdac1 (histone deacetylase 1): involved in, IEA
- Hes5 (hes family bHLH transcription factor 5): involved in, ISS; IEA; ISO
- Id2 (inhibitor of DNA binding 2): involved in, IMP PMID:18474814
- Mmp2 (matrix metallopeptidase 2): acts upstream of or within, IMP PMID:17561096
- Notch3 (notch 3): involved in, IDA PMID:19855400
- Nr4a3 (nuclear receptor subfamily 4, group A, member 3): involved in, IMP PMID:16945922
- Pdgfb (platelet derived growth factor subunit B): involved in, IMP PMID:10375497; IDA (part of cellular response to platelet-derived growth factor stimulus; occurs in smooth muscle cell of the pulmonary artery) PMID:28867608; ISO; IEA
- Pdgfrb (platelet derived growth factor receptor, beta polypeptide): involved in, IMP PMID:10375497; IEA; ISO
- Phb1 (prohibitin 1): involved in, ISS; IEA
- Rbpms2 (RNA binding protein with multiple splicing 2): involved in, ISS
- Serpinf2 (serine (or cysteine) peptidase inhibitor, clade F, member 2): involved in, IMP PMID:18436805
- Smpd3 (sphingomyelin phosphodiesterase 3, neutral): acts upstream of or within, IMP PMID:17561096
- Sulf1 (sulfatase 1): involved in, ISS
- Tlr4 (toll-like receptor 4): acts upstream of or within, IMP (occurs in thoracic aorta; occurs in vascular associated smooth muscle cell; part of cellular response to platelet-derived growth factor stimulus) PMID:21880694; IMP (part of wound healing; occurs in carotid artery segment; occurs in vascular associated smooth muscle cell; occurs in thoracic aorta; part of cellular response to lipopolysaccharide) PMID:21880694

Genes annotated directly: involved in, ISO (39):
- Ptk2 (PTK2 protein tyrosine kinase 2)
- Nampt (nicotinamide phosphoribosyltransferase)
- Stat5b (signal transducer and activator of transcription 5B)
- Ager (advanced glycosylation end product-specific receptor)
- Kcnn4 (potassium intermediate/small conductance calcium-activated channel, subfamily N, member 4)
- Skp2 (S-phase kinase-associated protein 2)
- Tgfbr2 (transforming growth factor, beta receptor II)
- Tgm2 (transglutaminase 2, C polypeptide)
- Rbpj (recombination signal binding protein for immunoglobulin kappa J region)
- Rps6kb1 (ribosomal protein S6 kinase B1)
- Pde4d (phosphodiesterase 4D, cAMP specific)
- Ptgs2 (prostaglandin-endoperoxide synthase 2)
- Abcc4 (ATP-binding cassette, sub-family C member 4)
- Myc (Myc proto-oncogene, bHLH transcription factor)
- Vegfa (vascular endothelial growth factor A)
- Thbs1 (thrombospondin 1)
- Nox1 (NADPH oxidase 1)
- Hdac4 (histone deacetylase 4)
- Gsk3b (glycogen synthase kinase 3 beta)
- Prkca (protein kinase C, alpha)
- Retn (resistin)
- Zfp143 (zinc finger protein 143)
- Traf6 (TNF receptor-associated factor 6)
- Egfr (epidermal growth factor receptor)
- Flt1 (FMS-like tyrosine kinase 1)
- Il6ra (interleukin 6 receptor, alpha)
- Egr1 (early growth response 1)
- Hif1a (hypoxia inducible factor 1, alpha subunit)
- Hmgcr (3-hydroxy-3-methylglutaryl-Coenzyme A reductase)
- Il13 (interleukin 13)
- Orc1 (origin recognition complex, subunit 1)
- Il6 (interleukin 6)
- Igf1r (insulin-like growth factor I receptor)
- Irak1 (interleukin-1 receptor-associated kinase 1)
- Mtor (mechanistic target of rapamycin kinase)
- Cx3cl1 (C-X3-C motif chemokine ligand 1)
- C3ar1 (complement component 3a receptor 1)
- Shc1 (src homology 2 domain-containing transforming protein C1)
- Ptafr (platelet-activating factor receptor)

Genes annotated directly: involved in, IEA; ISO (10):
- Akt1 (Akt serine/threonine kinase 1)
- Bmp4 (bone morphogenetic protein 4)
- Cdh13 (cadherin 13)
- Edn1 (endothelin 1)
- Elane (elastase, neutrophil expressed)
- Hmox1 (heme oxygenase 1)
- Igf1 (insulin-like growth factor 1)
- Pik3r1 (phosphoinositide-3-kinase regulatory subunit 1)
- Tgfb1 (transforming growth factor, beta 1)
- Tnf (tumor necrosis factor)

Genes annotated directly: involved in, ISO; IEA (15):
Itga2, Pik3ca, Mnat1, Alox12, Myd88, Irak4, Fgf2, Jun, S1pr1, Itgb3, Pdgfd, Cyba, Il18, Myb, Npy5r

Further genes annotated to more specific terms (36):
- Ddr2 (discoidin domain receptor family, member 2)
- Frs2 (fibroblast growth factor receptor substrate 2)
- Ppargc1a (peroxisome proliferative activated receptor, gamma, coactivator 1 alpha)
- Tert (telomerase reverse transcriptase)
- Pak1 (p21 (RAC1) activated kinase 1)
- Foxj2 (forkhead box J2)
- Mef2d (myocyte enhancer factor 2D)
- Ldlrap1 (low density lipoprotein receptor adaptor protein 1)
- Agt (angiotensinogen)
- Gnai3 (G protein subunit alpha i3)
- Camk2d (calcium/calmodulin-dependent protein kinase II, delta)
- Hpgd (hydroxyprostaglandin dehydrogenase 15 (NAD))
- Mfn2 (mitofusin 2)
- Nqo2 (N-ribosyldihydronicotinamide quinone reductase 2)
- Fgf9 (fibroblast growth factor 9)
- Bmpr1a (bone morphogenetic protein receptor, type 1A)
- Ern1 (endoplasmic reticulum to nucleus signalling 1)
- Map3k5 (mitogen-activated protein kinase kinase kinase 5)
- Igfbp5 (insulin-like growth factor binding protein 5)
- Xbp1 (X-box binding protein 1)
- Htr1b (5-hydroxytryptamine (serotonin) receptor 1B)
- Ddx39b (DEAD box helicase 39b)
- Gnai2 (G protein subunit alpha i2)
- Adamts1 (ADAM metallopeptidase with thrombospondin type 1 motif 1)
- Mmp9 (matrix metallopeptidase 9)
- Src (src proto-oncogene, non-receptor tyrosine kinase)
- Gja1 (gap junction protein, alpha 1)
- Jak2 (Janus kinase 2)
- Dnmt1 (DNA methyltransferase 1)
- Rgcc (regulator of cell cycle)
- Grk2 (G protein-coupled receptor kinase 2)
- Poldip2 (polymerase (DNA-directed), delta interacting protein 2)
- Fgfr2 (fibroblast growth factor receptor 2)
- Mdm2 (MDM2 proto-oncogene)
- Map3k7 (mitogen-activated protein kinase kinase kinase 7)
- P2ry6 (pyrimidinergic receptor P2Y, G-protein coupled, 6)
